Transcription factor: ZNF224 (zinc finger protein 224)
Species: Homo sapiens
Database: ChEA3, Enrichr query co-occurrence library
Content: the 300 genes that most often appear with the factor in gene lists submitted for enrichment analysis

Co-occurring genes (299):
EGR1, NCOA3, ZNF226, COLEC11, PXDN, ZNF160, ZNF83, PRKCSH, NKTR, ZNF227, ZNF234, N4BP2L2, LUC7L3, DMTF1, ZNF45, HOOK2, PDPK1, OGT, JAK2, PNISR, ZNF302, GDF15, BHLHE40, CREBZF, VPS13C,
POLR1G, LCOR, LRIG1, ATM, CTDSP2, CLK4, CREBRF, RNF141, KLHL24, TIA1, AHSA2P, JMJD1C, RSRP1, PIGU, WSB1, ZNF91, MELTF, SCAF11, ZNF284, TTC14, TXNIP, ZNF292, BLTP1, CHD6, CHD9,
BAZ2B, PCMTD1, MCM2, RBM6, DST, XRN1, PRP4K, SP100, EFNA2, ARID5B, DDX17, ZNF780B, SENP7, BRWD1, ZNF223, HHAT, CFLAR, ZNF493, MYSM1, ZNF235, AURKB, FOS, AHNAK, CD44, THBS1,
CHD2, SMCHD1, ZNF700, JUNB, ARRDC3, CCNT2, RBM5, RICTOR, GOLGB1, SOS1, HNRNPU, TRAF3, ZNF155, ZNF112, PHIP, ZNF84, ZKSCAN1, ZMYM2, CDK6, DHX8, STAT1, RNPC3, FGFR1, NIPBL, CELSR1,
GOLGA8A, ZNF701, EPM2AIP1, HBP1, BMPR2, CCNG2, SMAD3, NPHP3, LYST, MTSS1, TCF7L2, ZNF117, MAP4K5, GNPDA1, ZNF518A, SAMD9, PKN2, CXCL10, ITPR2, ANKRD12, ZNF350, CCNL2, SYNE1, ZBTB20, ZNF529,
ABCA1, AKAP13, HELZ, FEM1C, RNF213, KMT2C, ATRX, OGA, NFAT5, RBM25, ATXN1, PRKAA1, SATB1, MALAT1, TP53INP1, ZNF211, LRRFIP1, SERPINB8, INSL6, MRTFA, KHDC4, SETX, HECA, PDE4DIP, GBP2,
BPTF, ARID4B, ARHGEF3, SRCAP, DUSP5, ZNF585A, ZNF222, ZNF221, PIKFYVE, IVNS1ABP, DMXL2, SREK1, SMIM29, KMT2A, JUN, RORA, ZFC3H1, PIK3R1, LNPEP, ZNF780A, RESF1, IFI16, ZNF587, TET2, MACF1,
BCLAF1, AHR, ARID4A, BBX, SEC31B, TASOR, ATOSA, FANCA, MDM4, ZMAT3, TSC22D2, POLI, TSC1, PTEN, BCL6, CYP1B1, ZNF266, ID3, LENG8, NIN, DDIT4, RFX3, GADD45B, MKLN1, NOTCH1,
BIRC3, MON2, SLFN5, CADPS2, MXD1, SLC38A1, ZNF585B, FN1, MED13L, RBL2, PNN, ZNF175, ZNF420, ZNF627, RBM39, NLRP4, LPP, CDC42EP3, ZNF451, ZNF573, ATF3, DPYSL2, HERC4, ABCB1, SVIL,
NEAT1, ZNF615, PLPPR3, ELK4, MTF2, IGF1R, PCF11, IRS2, PLXNC1, CCDC14, CARD8, KLF12, ZBTB41, ZNF260, TACC1, REV3L, ABCA5, VCAN, SRRM2, FAM111A, ZFYVE26, TNS1, YOD1, MBNL1, TNFSF10,
MLF2, ARGLU1, ICAM1, NF1, ZNF33B, ZNF141, ZNF254, ZNF638, AAK1, SCAPER, KLF6, IL7R, ZNF12, BTN3A1, BCL3, PPP1R15A, NFIB, FRYL, WNK1, CCND1, ANKRD36, NEURL1, ZNF180, ZNF107, ZNF606,
ZNF616, ZNF419, ZNF440, ZNF417, EFHC1, AGO4, STAT2, ADD3, GSDMB, VPS13B, HOOK1, AKAP9, SLC2A3, TRIM52, VEGFA, USP34, TRIM33, ATF7IP, NAV2, SMG1, PCDHB16, TAOK1, MYC, MAPK8IP3
